Organism: Homo sapiens
Source: Harmonizome dataset COMPARTMENTS Text-mining Protein Localization Evidence Scores
Set type: cellular component
Association: protein-cellular component associations from automated text-mining of biomedical literature
Measurement: association by text-mining

Genes (9):
- COL17A1 (collagen type XVII alpha 1 chain)
- LAMC2 (laminin subunit gamma 2)
- PKP1 (plakophilin 1)
- TXNDC9 (thioredoxin domain containing 9)
- SFN (stratifin)
- KRT16 (keratin 16)
- ITGB4 (integrin subunit beta 4)
- ITGA6 (integrin subunit alpha 6)
- COL7A1 (collagen type VII alpha 1 chain)

Gene set: hemidesmosome associated protein complex
Any protein complex that is part of or has some part in a hemidesmosome. (Gene Ontology, GO_0098733)
